Multiple Primary Neoplasms
Homo sapiens, Rat Genome Database disease ontology annotations

Two or more abnormal growths of tissue occurring simultaneously and presumed to be of separate origin. The neoplasms may be histologically the same or different, and may be found in the same or different sites.

Identifier: DOID:9001030
Synonyms: multiple primary neoplasm; Synchronous Multiple Primary Neoplasms; Synchronous Neoplasm; synchronous neoplasms
Parent terms: is a disease of cellular proliferation
Child terms with annotated genes: Cowden syndrome 1 (5); tuberous sclerosis (11); multiple endocrine neoplasia (13)
Evidence codes: IAGP association of genotype and phenotype

Genes annotated directly (2):
- DNMT3B (DNA methyltransferase 3 beta): treatment, IAGP PMID:22009713
- MLH1 (mutL homolog 1): IAGP PMID:8829664

Further genes annotated to more specific terms (29):
- BMP4 (bone morphogenetic protein 4)
- CDC73 (cell division cycle 73)
- CDKN1B (cyclin dependent kinase inhibitor 1B)
- EGFR (epidermal growth factor receptor)
- EIF4EBP1 (eukaryotic translation initiation factor 4E binding protein 1)
- ESR2 (estrogen receptor 2)
- FGF2 (fibroblast growth factor 2)
- FGFR2 (fibroblast growth factor receptor 2)
- FLNA (filamin A)
- GHRL (ghrelin and obestatin prepropeptide)
- GHSR (growth hormone secretagogue receptor)
- IFNG (interferon gamma)
- KLLN (killin, p53 regulated DNA replication inhibitor)
- MEN1 (menin 1)
- MMP9 (matrix metallopeptidase 9)
- NTRK1 (neurotrophic receptor tyrosine kinase 1)
- PI4KA (phosphatidylinositol 4-kinase alpha)
- PIK3CA (phosphatidylinositol-4,5-bisphosphate 3-kinase catalytic subunit alpha)
- PLCG1 (phospholipase C gamma 1)
- PRLR (prolactin receptor)
- PTEN (phosphatase and tensin homolog)
- RET (ret proto-oncogene)
- ROBO3 (roundabout guidance receptor 3)
- SDHA (succinate dehydrogenase complex flavoprotein subunit A)
- STK11 (serine/threonine kinase 11)
- TGFBR2 (transforming growth factor beta receptor 2)
- TSC1 (TSC complex subunit 1)
- TSC2 (TSC complex subunit 2)
- VHL (von Hippel-Lindau tumor suppressor)
